peroxisome proliferator activated receptor binding
Sus scrofa, Gene Ontology annotations

Binding to a peroxisome proliferator activated receptor, alpha, beta or gamma.

Identifier: GO:0042975
Synonyms: PPAR binding
Parent terms: is a signaling receptor binding
Aspect: molecular function
Evidence codes: IBA biological aspect of ancestor; IEA electronic annotation

Genes annotated directly (4):
- ASXL2 (ASXL transcriptional regulator 2): enables, IBA; IEA
- ASXL3 (ASXL transcriptional regulator 3): enables, IBA
- MED1 (mediator complex subunit 1): enables, IEA
- PRMT2 (protein arginine methyltransferase 2): enables, IEA
